Organism: Mus musculus
Source: Gene Ontology annotations
Aspect: biological process
Evidence codes: IBA biological aspect of ancestor; IDA direct assay; IEA electronic annotation; IMP mutant phenotype; ISO sequence orthology; ISS sequence or structural similarity

Genes annotated directly (14):
- Atp2c2 (ATPase, Ca++ transporting, type 2C, member 2): acts upstream of or within, IMP PMID:23840669
- Cask (calcium/calmodulin dependent serine protein kinase): acts upstream of or within, IDA PMID:18054859
- Ccl2 (C-C motif chemokine ligand 2): involved in, ISO
- Cxcl12 (C-X-C motif chemokine ligand 12): acts upstream of or within, IDA PMID:8962122 | involved in, IEA
- Cxcr4 (C-X-C motif chemokine receptor 4): acts upstream of or within, IDA PMID:8962122
- Dspp (dentin sialophosphoprotein): acts upstream of or within, ISO PMID:23525114
- Gcg (glucagon): involved in, IDA PMID:19915011
- Lgals3 (lectin, galactose binding, soluble 3): involved in, IBA; ISO
- Pdgfb (platelet derived growth factor subunit B): involved in, ISS; ISO
- Pdgfrb (platelet derived growth factor receptor, beta polypeptide): involved in, IMP PMID:19019919
- Serpine1 (serine (or cysteine) peptidase inhibitor, clade E, member 1): involved in, ISO
- Stc1 (stanniocalcin 1): involved in, IEA; ISO
- Strit1 (small transmembrane regulator of ion transport 1): acts upstream of or within, IMP PMID:26816378
- Trpv2 (transient receptor potential cation channel, subfamily V, member 2): involved in, IMP PMID:20357111

Genes annotated directly: involved in, ISO; IEA (5):
- Isl1 (ISL1 transcription factor, LIM/homeodomain)
- Trpv3 (transient receptor potential cation channel, subfamily V, member 3)
- Ucn (urocortin)
- Crh (corticotropin releasing hormone)
- Casr (calcium-sensing receptor)

Further genes annotated to more specific terms (13):
Akap5, Ppp3ca, Adrb1, Ppp3cb, Ppp3r1, Adrb2, Ms4a1, P2rx1, P2rx5, Agtr1a, Grm6, Ppp3r2, Ppp3cc

GO term: positive regulation of calcium ion import
Any process that increases the rate, frequency, or extent of the directed movement of calcium ions into a cell or organelle.
Identifier: GO:0090280
Parent terms: is a positive regulation of calcium ion transport; is a regulation of calcium ion import
Regulates: positively regulates calcium ion import
Child terms with annotated genes: positive regulation of calcium ion import across plasma membrane (13)
